Relations of Homo sapiens SLC35A5 in MSigDB transcription factor motif sets, through Pathway Commons

SLC35A5 has its expression controlled by ARNT; DDIT3; ELK1; MYC; SP1; SREBF1; STAT3.